Compound: MG-132
Species: Homo sapiens
Database: Probes & Drugs

Targets (33):
- PSMA2 (proteasome 20S subunit alpha 2): cellular pActivity 5.85
- PUP1: inhibitor; covalent
- CTSK (cathepsin K): biochemical pActivity 8.85
- RELA (RELA proto-oncogene, NF-kB subunit): cellular pActivity 5.44
- PSMB5 (proteasome 20S subunit beta 5): inhibitor; biochemical pActivity 8.43; cellular pActivity 8.05
- PSMA4 (proteasome 20S subunit alpha 4): cellular pActivity 5.85
- PSMB7 (proteasome 20S subunit beta 7): cellular pActivity 5.85
- PRE3: inhibitor; covalent
- PSMB9 (proteasome 20S subunit beta 9): cellular pActivity 5.85
- PSMB3 (proteasome 20S subunit beta 3): cellular pActivity 5.85
- PSMB1 (proteasome 20S subunit beta 1): biochemical pActivity 6.89; cellular pActivity 6.22
- NFKBIA (NFKB inhibitor alpha): cellular pActivity 5.64
- CAPN2 (calpain 2): biochemical pActivity 6.18
- CTSL (cathepsin L): biochemical pActivity 8.86
- PSMB2 (proteasome 20S subunit beta 2): biochemical pActivity 5.97; cellular pActivity 5.53
- NFKB1 (nuclear factor kappa B subunit 1): cellular pActivity 5.44
- CAPN9 (calpain 9): biochemical pActivity 5.0
- PSMA7 (proteasome 20S subunit alpha 7): cellular pActivity 5.85
- PRE2: inhibitor; covalent
- PSMB6 (proteasome 20S subunit beta 6): cellular pActivity 5.85
- NFKB2 (nuclear factor kappa B subunit 2): cellular pActivity 5.44
- PSMB10 (proteasome 20S subunit beta 10): cellular pActivity 5.85
- PSMA8 (proteasome 20S subunit alpha 8): cellular pActivity 5.85
- PSMB4 (proteasome 20S subunit beta 4): cellular pActivity 5.85
- PSMA1 (proteasome 20S subunit alpha 1): cellular pActivity 5.85
- CTSB (cathepsin B): biochemical pActivity 7.28
- PSMB11 (proteasome subunit beta 11): cellular pActivity 5.85
- PSMA5 (proteasome 20S subunit alpha 5): cellular pActivity 5.85
- PSMA3 (proteasome 20S subunit alpha 3): cellular pActivity 5.85
- REP: inhibitor; covalent; biochemical pActivity 5.36
- ALDH1A1 (aldehyde dehydrogenase 1 family member A1): biochemical pActivity 4.85
- PSMB8 (proteasome 20S subunit beta 8): cellular pActivity 5.85
- PSMA6 (proteasome 20S subunit alpha 6): cellular pActivity 5.85
